nemaline myopathy 5B
Xenopus laevis, Alliance of Genome Resources disease annotations

A nemaline myopathy that has material basis in autosomal recessive inheritance of a homozygous or compound heterozygous mutation in the TNNT1 gene on chromosome 19q13, with childhood onset.

Identifier: DOID:0081374
Synonyms: NEM5B; NEMALINE MYOPATHY 5B, AUTOSOMAL RECESSIVE, CHILDHOOD-ONSET
Parent terms: is a autosomal recessive disease; is a nemaline myopathy 5
Evidence codes: IEA electronic annotation

Associated genes (2):
- tnnt1.L (troponin T1, slow skeletal type L homeolog): implicated via orthology, IEA based on TNNT1 (Hsa)
- tnnt1.S (troponin T1, slow skeletal type S homeolog): implicated via orthology, IEA based on TNNT1 (Hsa)
